Organism: Schizosaccharomyces pombe
Source: Gene Ontology annotations
Aspect: molecular function
Evidence codes: IDA direct assay

Genes annotated directly (1):
- isa1 (Fe-sulfur protein Isa1): enables, IDA PMID:11941510; IDA (has input etp1) PMID:12741836

GO term: iron-sulfur transferase activity
Catalysis of the transfer of a iron-sulfur cluster from one compound (donor) to another (acceptor).
Identifier: GO:0036455
Synonyms: Fe-S transferase activity
Parent terms: is a transferase activity, transferring sulphur-containing groups
